KALRN (kalirin RhoGEF kinase)
Homo sapiens, KEA3, GTEx.coexp library

Content: genes co-expressed with the kinase across GTEx samples

Co-expressed genes (300):
RNF11 DYNLT3 HTR3B PNMA8B ATRNL1 FOXC2 ADGRB2 HAUS7 FBXL2 ITPKA PHF24 SH3RF3 CREG2 RORB EHD3 HS3ST2 BGN FREM3 LINC01123 PLS3 BRMS1L CCDC3 C2orf80 WDR7 IQSEC1
MFGE8 MAP1A ANKRD24 EPDR1 BRINP2 LRRTM4 SULT4A1 CNRIP1 PRKAR1B BHLHA9 CCDC92 KCNV1 PCDHGC5 SYNPO CNTN5 EPHX4 HAPLN1 HAPLN3 PLD5 TBXA2R MRAP2 DLGAP2 HTR1A YWHAG CCK
FRMPD4 MARK1 C1QTNF2 RUSC2 SCRG1 LINC02607 KIAA1549L CHN1 LINC01476 ZNF25 SPRYD3 OMD MAPK10 SPECC1 DPF1 CACNG3 NXPH3 SMIM43 NTF3 PJA2 CDH9 ABR PFN2 RAB6B TLN2
NGRN BMERB1 GABRA3 IGFBPL1 UBE2E2 SPARCL1 SEPTIN5 C1orf54 CBLN2 WSB2 TESPA1 LRFN2 ADGRA1 FGF14 DPP10 CABP1 LINC01600 PCDHB6 NRSN2 FRZB GLRB ARHGEF9 LMO4 MOAP1 MIR497HG
BCAP29 NRGN POU6F2 LINC01007 RGS7BP DOK5 R3HDM1 SPRED3 FBLIM1 NELL2 TPH1 PCDHB10 GRIA3 HDGFL3 DLGAP1 SLITRK1 FMOD GABBR2 MPPED1 EFHD1 LINC01449 HCFC1R1 LINC01721 LINGO1 FOXC1
ADRA1B COL14A1 COL26A1 STOML1 SNPH FXYD7 SYN1 KIF5A ADRA2C PPP1R14A PKD2 MCHR2 RCAN2 VSTM2A-OT1 CD200 LINC02269 IRAG1 CRACDL GPR26 NCS1 SLC30A3 IDS GABRR1 CHSY3 BEND5
PCDH11X UBE2V2 C1QTNF8 PGM2L1 C8orf34 ERBB4 HECW1 SGIP1 SOHLH1 PCDH7 NOX4 FGF13 ITGA8 AGBL4 FAM163B PRKG1 NALCN PTPRT MYH10 CPXM2 VSTM2A CALHM5 ATCAY SCN3B HTR2A
SLC25A34-AS1 NELL1 HABP4 STK38L PRDM6 FOXG1 GRIN2A ASPN AEBP1 GGTA1P KCNS1 TMEM47 KCNC4 KCNK15 CAMK2A LDOC1 ADAMTS10 CAMK2N1 ST6GALNAC6 KCNS2 NECAB1 KCNJ4 C11orf87 PTPRD-DT CRISPLD1
OLFM1 MMP16 DUSP19 ITGA11 CALM3 CASC18 ATP6V1E1 THRB WASL SYT1 ATP10A OR14I1 LGR6 KCNB2 RIMS3 GRIN2B CDH8 C1orf216 MIR124-2HG GAP43 NUDCD3 SYN2 SMOC2 NSMF MEF2C
LINC01234 KCTD16 TMEM132D NCKIPSD LTBP2 ENC1 LINC02398 SERGEF RAB3A NLK IGFBP2 CHST1 PDGFA IGFBP7 MAGEC3 NPR1 PCDH10 KCNC2 SLC17A7 TMEM242 HAPLN4 ITGA10 MGAT5B NPTXR LINC00670
FAM81A PPFIA2 AKAP6 RGS4 LTBP1 DACT3 MYO1D AK5 LINC00507 CDH13 ST6GALNAC5 NEUROD6 PACSIN1 TNFRSF11B MGP DLGAP1-AS4 SGTB MSC-AS1 WWP2 SUSD5 FOXL1 ERG ST6GAL2 KCNA5 ZNF365
YWHAH CNTN4 COL21A1 NRG3 PRDM16 SLC41A3 EFEMP1 CAMK1G NCALD NTRK3 LINC02043 TAFA2 KCNH3 PNMA6A LDLRAD4-AS1 SORT1 OGN GRM7 LINC01361 ZNF385D SERPINI1 TAFA1 TBR1 RTP1 RAP2A
